OLLshL
Caenorhabditis elegans, Alliance of Genome Resources curated wild-type expression

Lateral outer labial sheath

Identifier: WBbt:0004443
Parent terms: is a OL sheath cell; part of anterior ganglion (post); part of OL lateral left sensillum

Genes expressed here (4):
- inx-13 (Innexin): (Nematoda Life Stage, in situ reporter) PMID:19621339
- itx-1 (InTestinal NeureXin-like): (Nematoda Life Stage, in situ reporter) PMID:21055481
- pdfr-1 (Calcitonin receptor-like protein 1): (Nematoda Life Stage, in situ reporter) PMID:23143519
- ptr-10 (SSD domain-containing protein): (Nematoda Life Stage, in situ reporter) PMID:18508862
